Set: sulfates
Species: Homo sapiens
Database: Harmonizome dataset GeneRIF Biological Term Annotations
Description: Salts and esters of sulfuric acid (Chemical Entities of Biological Interest Ontology, CHEBI_26820)
Set type: biological term
Association: gene-biological term associations from literature-supported statements describing functions of genes
Measurement: association by literature curation

Genes (7):
SELL, HPSE, SLCO2B1, SLC22A9, FCGR2A, DUSP19, COL18A1
